intraciliary retrograde transport
Sus scrofa, Gene Ontology annotations

The directed movement of large protein complexes along microtubules from the tip of a cilium (also called flagellum) toward the cell body, mediated by motor proteins.

Identifier: GO:0035721
Synonyms: intraflagellar retrograde transport
Parent terms: is a intraciliary transport
Aspect: biological process
Evidence codes: IBA biological aspect of ancestor; IEA electronic annotation

Genes annotated directly (8):
- DYNC2LI1 (dynein cytoplasmic 2 light intermediate chain 1): involved in, IEA; IBA
- IFT122 (intraflagellar transport 122): involved in, IBA
- IFT140 (intraflagellar transport 140): involved in, IBA; IEA
- IFT43 (intraflagellar transport 43): involved in, IBA; IEA
- TTC21A (tetratricopeptide repeat domain 21A): involved in, IBA
- TTC21B (tetratricopeptide repeat domain 21B): involved in, IBA
- WDR19 (WD repeat domain 19): involved in, IEA; IBA
- WDR35 (WD repeat domain 35): involved in, IBA; IEA

Genes annotated directly: involved in, IEA (5):
DYNLT2B ARRB1 DYNC2I2 DYNC2I1 GRK2
